Organism: Homo sapiens
Source: TFLink, small- and large-scale evidence (part 3 of 5)

Targets, continued:
PSPH, INTS9, PLAAT2, COL14A1, EDEM1, PCDHA6, TNNC2, CASP9, ITGAL, PPARGC1B, RNF170, MGAT2, CMTR1, ATP6V0A2, NPIPB2, DCLK1, TAOK3, MARCKSL1, SERPINE3, FCHSD1, EPHA2, AP5B1, ISG15, TNFRSF9, HNRNPC,
ATP5MG, SERPINH1, DNLZ, POLR3F, PEX11B, EPAS1, HLA-DRB5, INPP5A, SCN11A, AUH, PRR30, PEPD, PDGFRB, MEIOB, ERO1B, ZNF324, CTTNBP2NL, SHPRH, SEPTIN2, ZNF501, AOX1, FBXL4, SRGAP1, BTN3A1, SSTR5,
ZNF81, FAH, WDR81, CAPS, PSG4, ADGRL4, MED9, CD48, HMGCR, RDX, ANKS1B, TPRKB, TAGLN, SLC27A5, ACAD9, BFSP1, GPR143, RABL3, TMEM179, NOP2, RNF166, SEPTIN14, SEPTIN7, ABCE1, ADGRE2,
ZNF264, USP5, HSPA14, SYNDIG1, TRAF3, C15orf61, TAPT1, IGHV4-59, PRTN3, CDS1, HTR3E, KRT8, CPEB2, ASPH, DPP8, MACROH2A2, LINC02881, ZNF114, ZNF268, RPS3A, TMC4, TNFSF18, HSD11B1L, TOE1, CCT3,
PSMD14, NRK, CCNB1IP1, SFTPA2, PHTF1, NT5DC2, TCEANC2, PAK2, ANKRD54, DGKD, ERLIN2, SH2D3C, KIF15, MTSS2, TIMM22, FADS3, REDIC1, TTF2, KLHL13, LIPA, MRPL21, H2BC9, ARL4D, POLR3C, PDCD4,
DLL1, HNF4A, ESF1, NEK11, OR5P3, RAB2A, PRCP, TIMM17B, PROSER3, NEMP2, CUTC, SERPINA3, TRBV14, CEACAM5, CHST10, AIRIM, ZBED11, PRR5L, PTPN22, SPAM1, SMG1, PRMT1, CCR10, MS4A15, PIP5K1A,
ADH1C, CERK, TRBV6-8, USP22, CIMIP5, SLC15A3, PLA2G4D, HES4, SMURF2, RBPJ, HMCES, H2BC4, FAM171B, SORT1, B4GALT6, OR2V2, LY9, GSTCD, SCML2, MKI67, PATJ, ARK2N, TFF1, CCDC175, CLEC12B,
HLA-DRB1, PTGIR, TENT4B, RFX7, PTGDR, CIAO3, GRPEL1, CSAD, ZNF335, MAF1, DNAH17, CCDC62, DDHD2, NOL4, GJB6, DPH3, SCAND1, KCNK3, PCOLCE2, ATP13A3, CCT8, GLS, PGS1, INO80, C11orf24,
COG1, TMEM63B, FRAT1, POLR2D, MIB2, MPP7, TBPL1, PCTP, TSPOAP1, ZNF3, ALAS2, FFAR2, FNBP1, ZNF655, MAST4, EMSY, ZGRF1, E2F6, XDH, TCFL5, PGRMC1, TAS2R1, PITPNM3, QARS1, ECE2,
PRPF38A, ZNF543, MIER1, HPCA, CFAP161, ZCCHC14, PANX3, DOT1L, ZEB2, A3GALT2, SLC39A13, HCAR3, STON1, ZNF737, SIAH2, NAPRT, CHRNA7, SPAG6, HEPACAM2, NHLH1, ATG16L2, CISH, LENG1, AOC1, DCUN1D1,
SLC25A21, ATN1, SYNPO2, GUCA2B, DHRS11, RHAG, KSR1, BRDT, AKIP1, SYDE2, ATP1A4, DISC1, B4GALT5, PRSS3, MED12, NSUN4, COL9A2, PATL1, TOX3, LRRC69, PP2D1, PRB1, ENDOD1, PDCD6IP, LFNG,
PPDPF, AKR7A2, STARD7, RAB20, UROS, KRT12, CCNB2, ZNF576, HSBP1L1, ORM2, CFAP74, IMMP1L, CCNG1, BANF2, BCL2L12, CSAG1, STK40, USP11, POMK, TRIM9, CEBPA, ALYREF, ZSCAN29, SERPINA6, CSGALNACT2,
RPL17-C18orf32, ALCAM, CDIPT, SLC7A14, BBS10, GJB7, CDH20, IFT43, MAP3K10, EIF5A2, ZDHHC19, WWTR1, SPOCD1, FAM149B1, TMEM130, IFITM2, ALOX5AP, MTCL1, MYOZ1, ALPI, DIRAS1, NFIC, GMPS, SIGLEC1, MAP2,
GPR157, VAC14, CPQ, FAM114A1, LRP5L, MYLIP, BRWD1, ALOX5, MSR1, APPL2, ZCCHC4, HUWE1, TSPAN9, DOP1A, ARHGAP31, RARG, PIR, VCPIP1, TMEM11, EPHB1, COMP, HENMT1, PIGK, PCDH7, OVCA2,
TMEM170B, MKNK2, HOXA10, AP2A1, USB1, QRICH1, WDR27, WDR87, CDC73, HSPA4, RUFY2, CD2BP2, TRPM4, KRTAP4-6, CD38, SLC16A11, CCT2, CNTROB, RSPH14, AP4S1, SGSM2, CCDC134, SP140, MRPL30, FBXO11,
THADA, KLHL10, GPR156, WDR11, OR1F1, RECK, SH3BP5, ALG9, TMPRSS3, SPATA32, SNRPE, YBX2, POGK, DSP, COL4A1, ANKRD31, FGR, C19orf44, CCDC150, TLR8, DNAJB1, GYPA, SCFD1, C4orf36, CYP2R1,
YIPF6, ZBED8L, C6orf132, TMEM161A, GHRH, HK3, SYCE3, ANO7, GPATCH2, OR5H2, MROH6, CRYBA2, STEEP1, MYH11, PFDN4, GNA14, TRIP4, GAFA3, DEMA1, DDX3X, MOAP1, AKR1A1, THBS2, PPP1R2, DONSON,
AMACR, EMILIN2, NIFK, CBLIF, XXYLT1, FLAD1, RBM28, FCAR, FAM107A, TLE6, GKAP1, MT-CO3, PPWD1, NEK8, METTL22, SMARCC2, RUMY2, MMP7, KANK1, SRR, MCCD1, CACNG7, GAB2, RIGI, BRI3,
TMEM87A, RABL2B, ZNF500, HIC2, ISCA1, JMJD6, PYROXD2, SDHAF4, ZNF555, NR1D2, TP53I3, ROPN1L, ZNF74, ZNF316, SLC12A2, ASAH2B, FHIT, MAGEA10, KRTAP5-7, ANKRD2, SLC17A8, TADA3, ANKFN1, ANKRD27, FAM53A,
PDCD2, ACP4, PSMB2, IGHV2-26, SKP1, KIF6, ACP5, OXNAD1, CXXC1, CMIP, ATP6V1H, GALNT9, PDCD2L, LETMD1, PRELID1, RNASEH2B, SNX30, LDOC1, SAT1, AVEN, MAPKAPK5, PRMT8, PGAP1, PRKD1, ANKRD49,
NKD2, C8orf89, MTPN, OS9, BLOC1S3, LSMEM1, BKGD, OPRL1, DAZAP2, LARP7, PYY, RNASEK-C17orf49, LCK, EIF3C, ENGASE, ING3, MECOM, SH2D4A, CCDC163, PRKRIP1, EVC2, CHP2, GTF2E1, SPPL3, VPS52,
CREB3L2, PRM2, KATNA1, GMPR2, CCDC167, USP24, TBX2, ZNF414, CELF1, LSM8, CDH24, AGTPBP1, KBTBD4, C1orf216, SLC25A18, ARMCX2, LEPROTL1, ATOH1, TTYH2, ASB8, ACTL7B, PERP, TFDP3, RAB3A, ZNF763,
POLR1E, PPP1R1B, ZP3, SLC2A11, CCNB1, DRC9, EHF, COQ9, RBM27, GSTM3, NDUFV2, PTBP3, FAAP24, OR2C3, FCRL3, PNPLA3, SEC61G, EPS8L3, TMEM92, PGR, DYRK4, RGL1, MND1, ZNF695, OR51D1,
YARS2, LONRF2, GZMK, TAF1B, PQBP1, ZNF835, MS4A5, CNTNAP5, NFATC1, SMARCC1, TET3, PTH2R, CC2D2A, PKN1, RPRM, PDPK1, ZNF260, EOGT, ALKBH8, CDC123, SERGEF, MAPK8, COMMD3-BMI1, ZWILCH, KCTD11,
SRCIN1, HM13, RABL6, GPR78, ARL13A, SH3BGRL, SYCE1L, IFI27, HBE1, HDGF, TRAPPC2, ZDHHC18, C1orf52, ANGPTL3, PRRG2, FTO, SLC17A6, KCTD7, BOD1L1, THOP1, PARD6B, SBSN, ZNF684, DNAAF19, COQ8A,
PIGW, BLTP2, SLC12A9, DTNA, EPS8L2, POLR2B, HEPN1, FAM161A, CYBA, TNIK, SMG8, BCL6, CARS1, STX12, ELF1, UBL5, WNT5B, NMD3, ADORA1, CETP, C8orf44, SYT4, CD200R1, LNX1, DLL3,
TIMM10B, PRKD3, PUM1, TVP23B, ASB2, CSRNP2, MYBBP1A, EIF3B, PRLR, XPA, ATXN1, PLA2G2A, MET, HERPUD1, SCN2A, RWDD4, DALRD3, UCP1, WDR77, RAD50, FRRS1, DDIT3, INTS6, OSBPL8, TXNIP,
AMPH, AFG1L, TCEAL9, CSTF3, IL12RB1, COL8A1, RPL7, AHSG, SCNN1B, RMND1, CCDC124, INS-IGF2, VPS33A, HDX, FAM218A, GNAT2, ZNF48, CDIN1, RND3, SFXN1, IQGAP1, NDST3, XYLT1, CLTB, GPR171,
MSRB2, GAL, SLC29A1, SLC22A23, TPX2, PPP2R5B, APOO, WASF2, GLYATL2, SLC9A7, SAMD15, MED23, ZNF552, AP3D1, TMEM120B, NELFCD, SCIMP, DNAAF5, IPO9, RAP1A, H2BC21, DUSP6, PLEKHA3, ARHGAP5, RAET1L,
CHST13, STPG2, UGT3A2, OR11G2, CTHRC1, WASHC2A, DCAF7, PECAM1, TMOD4, ELOVL5, ERCC3, CELSR3, ACOX1, GNPAT, EXOSC6, ATP2B3, ADTRP, SIGIRR, YTHDF1, ERO1A, OSMR, THBS1, HNF4G, IFT70B, ADIPOR2,
DLX4, KAAG1, ZNF230, PACS2, H2AC12, ME2, ARG2, SOX4, ZNF385C, GATAD1, CDPF1, TGM2, LRGUK, PLAAT4, SYTL2, PTGER4, PTGFRN, MCIDAS, FCRL1, CANX, RBX1, YDJC, ABCA4, CADM1, PFKP,
OPTC, TRBV18, HOXD3, MEI1, LNPK, KCNJ8, RFC3, RTKN, CCDC91, SERPINF1, WARS1, RFC1, H1-1, KISS1R, ZC3H12A, ADGRG3, BAZ2B, PTPRD, PTPN7, CD5L, ZNF730, FIRRM, ATOSA, GANC, LRRC4C,
SARM1, ZBTB4, OR2B6, NDUFS6, EPS8, RNF225, DQX1, TRIM8, KCNA1, COL6A6, ZNF787, PTPRCAP, KCTD8, LAIR2, NUDT1, BRICD5, ARMC9, STAM, PROSER2, GDPD4, ZNF266, CLEC4A, GALNT13, KCNU1, STX19,
PHLDA3, PARVA, ZC2HC1C, TARM1, SSB, ORAI2, CDC6, ILRUN, ATP8A1, IGLV1-47, PCDHA12, ATP6V0D1, FNIP2, KLHL20, EFNB2, NOP53, CLDN7, FAP, WSB2, FABP12, PHRF1, ZMYM3, P2RX3, FAM120C, DOCK5,
NALCN, POLN, WWOX, FAS, RASGEF1B, TLE5, PI16, CASD1, PRELID3A, ZNF503, AKAP8, PDGFD, ZNF608, HASPIN, NTF3, CFAP99, OR14A16, OR10G7, ZDHHC7, TCIM, HOXD10, INTS1, C1orf198, CAMP, RPL21,
SLC17A1, PFAS, SIRT1, QTRT2, FPR1, PLXDC2, MYO9A, FAM185A, CDC25C, C11orf68, RAB11A, PTK2B, PAPPA, LIPH, SLCO2B1, NCLN, UBE3A, BACE1, POU2AF2, IFT22, GBF1, HSD17B7, LRRFIP1, MTX3, HRH3,
ZNF525, CIT, CASTOR1, CPD, SCIN, NRDE2, PTRHD1, GLTP, PREP, SLC25A20, AEBP1, POFUT2, DKK2, TRIM77, CHCHD2, CCDC141, ZNF701, PCSK9, IAPP, MN1, SPOCK3, IGLV8-61, HSPA1A, SCMH1, BSDC1,
CTSB, IL17D, PHIP, CNOT12, H2AC11, ZNF627, HBZ, ANKS1A, SAP30, DHCR24, RAVER2, TOM1L1, NCR3LG1, FNDC7, DLC1, STAT3, RBPJL, POLR2E, RSPO1, HCFC2, ZFP37, KIF11, NOLC1, TOPORS, ST3GAL6,
KRTAP12-1, ZBTB25, CXCL3, BIVM, CDK5, CENPS-CORT, PAOX, KIAA0232, KRT6B, ADISSP, FBXL13, XIAP, SCP2, KREMEN2, ANKRD45, MOV10, HOXB9, CAPN14, ADM, PACRGL, KAZN, NARS2, EIF1AY, COX8A, ZNF77,
C1orf174, SARAF, SOWAHC, GPR37, PRR35, SAFB2, G6PC1, KCNJ15, SCUBE1, FNIP1, CNN1, APBB3, CBX2, CD244, FAM9C, GOLGA6L2, HSPB3, LPXN, FERMT1, MCOLN1, SHQ1, CALHM5, POC1B-GALNT4, PNPLA7, FBXW7,
STRADB, ADSS1, ABCF3, TRAFD1, ADORA2A, HNRNPAB, MLIP, EIF1B, SULF1, PIH1D2, GLB1L, ZNF574, JAK3, HIPK2, MFSD8, SRSF4, ZNHIT3, RASSF2, TMOD3, PCDH20, KIAA1755, ATP11A, IL7, TTLL11, ZNF14,
SCN4B, NPY5R, ETV6, PXT1, CIMAP1C, PLK4, RAB28, TTC22, SLC1A7, ZNF668, FGF7, TANGO6, CANT1, TNN, PYGL, CBLL1, PABIR1, DPYSL2, GSC2, TRDJ1, FOXL2, HID1, DDX55, LHFPL6, ARB2A,
LRAT, ZNF90, OTUD6B, CYCS, ITGA8, COL3A1, ZC3H14, DNAJC16, SLC39A10, EGR4, LETM2, TRA2A, PHF5A, ASIC3, EMC10, CCDC88B, PPP1R37, ACCS, IGLV2-33, PIAS4, PJA2, ZRSR2, MID2, LAMB1, KIFC1,
PSMB7, SCAND3, CTSA, TRIM13, KCNJ13, TRAJ49, PPP1R11, LPIN1, TMEM14EP, RAVER1, MAP2K2, SLAMF6, PCGF6, SLC12A1, NEURL1B, SCN1A, CRAT, ARX, LAMA4, PIGF, WDR83, WWP1, MTREX, INSIG2, MAPKBP1,
KITLG, GOLIM4, IRF2BP2, ARHGAP28, MAP4K3, NEK4, IQGAP3, APLP2, TRAV8-6, KLHL9, GART, MED21, POU5F1B, CAPZA1, NSMCE1, GLA, SENP2, DLX2, BLM, SV2B, TFIP11, DBF4, POP1, GLMP, DEFB131A,
NRM, RBM41, ST7, R3HDML, KCNK17, EXOSC4, CAB39, SLC35D2, OR52E4, MYO5B, TMUB2, MSI2, HAUS7, CEP250, VTI1B, SOX11, USP19, WASHC3, PLPP5, MATK, ATE1, MTPAP, HAS1, RDM1, LY86,
TRAK2, ARHGEF10L, SULT2B1, GTPBP6, TMEM150C, VMP1, PPIG, RBM4, ZNF791, TMEM187, PFDN2, ATG5, SCUBE2, MOB4, KIAA1217, DLX6, ESD, TRAC, GPSM1, OLFM2, PGD, HIPK3, ADIPOR1, SCEL, TMSB4X,
FAM81B, HDDC2, MYRIP, GOLPH3L, DENND4B, SERTAD3, ZNF212, PNPLA5, MAGOH, ZFP28, FMN1, SNF8, ALG5, CHM, SERPINB10, STAT2, SORCS1, C5orf15, USP36, MYPN, GTF2IRD1, C3orf52, ZNF514, CKS2, RBMXL1,
DHDH, ANKS6, CENPI, BAALC, KPTN, SPG7, TRPC4AP, DGKZ, SP7, ITPK1, CENPT, BAIAP2L2, CSF1, TADA1, H1-8, TRGJP1, ZBTB41, ELOVL4, RABEP2, INTS5, MMP26, LEF1, ABHD3, SH2D1A, FOXD1,
RALGAPA2, ADAD2, C19orf48P, PDAP1, LYPLA2, MOGAT1, CCDC22, RAB34, CCDC137, CASP10, FAM234A, PISD, EVX2, ZSCAN5C, SMIM36, MRPS7, CNGA1, GTSE1, PDE1A, LIG3, SCML4, ZNF215, FYB1, SYPL1, TMEM156,
NRBF2, NPNT, HPCAL4, CNKSR1, GPR176, ERGIC3, RAB23, C10orf71, GPR148, VPS41, ART3, INAFM1, CCDC40, TCP11L1, PLXNC1, DECR1, TMBIM4, HIP1R, STT3A, CALB1, TMEM167A, ITPRIP, KXD1, SIAH3, UPK3B,
OR2T8, COQ10A, VSTM4, ZNF837, DCTN3, MILR1, MMP24OS, TROAP, CAMK2N2, COX5B, PPP5D1P, NUS1, PPIE, MRS2, NTN3, ADD1, KCTD2, DNAL1, MED13, PARP1, SCGB3A2, GIMAP4, IRAK1, FGF23, CS,
STRC, SYT14, KLHL21, LRRC36, CORO6, RBL2, CERCAM, SEC14L3, CIB3, TNFSF10, EEF1AKMT1, SLC22A5, SLC38A8, CCDC195, OOSP2, MORN1, RNASE4, TCTN2, SAA2, CHD1, KCNB1, C2orf68, C1orf122, EXPH5, SPEM2,
NT5C, ECPAS, PPIB, PROCR, HMBOX1, PRPS1, LINC03040, CLYBL, ZNF296, C1QTNF7, ZCCHC7, CCDC3, EPN3, MINPP1, RNF215, TRBV11-3, PROCA1, DUSP23, XK, SANBR, ENTPD6, FLT3, AGAP6, RPL27, LCE6A,
RECQL5, TCN1, FAM241A, KIRREL3, CPLANE1, LAGE3, TMEM64, CHD5, CDH15, SYTL3, CCDC61, ZNF221, SAA2-SAA4, DAPP1, CACNB2, KHSRP, ZNF830, ACTN4, IRAK1BP1, MBTPS2, ATP10B, TRMT61A, PLA2R1, IL12B, HDAC6,
NDUFAF5, ARHGEF10, MED27, BSN, TRIP6, CD58, FAM110B, SUPV3L1, NLRX1, SLC7A1, LCMT1, MRAS, SLC9C1, ABCC11, DEPP1, APOBEC1, NOXRED1, PALB2, ZFP62, MARK3, ZNF524, GAS2L3, CDK5R1, CSRP2, DLX1,
CBX8, OR2A12, LARP1, LGALS12, RUBCN, SUPT7L, TULP4, ZNF816, EPB41L4A, GEMIN2, TUSC1, TRGJP, NAIF1, PTGER1, MNDA, KCNH6, HSPA5, ZNF749, SLC16A14, RPS27A, MAML2, ETFRF1, CFAP107, DLG4, DIDO1,
NUDT17, RPS6KL1, PRPF18, IL17RE, NELFB, SLC35A5, ANKRD22, TMC8, RIC8B, RFTN2, HPX, ZNF112, KIAA1143, HNRNPD, ATP5MF-PTCD1, SHLD1, KCNJ2, PARVB, CPSF4, COX20, RIMOC1, BICD2, VTI1A, TPM2, ABCB11,
DHRSX, PLA1A, UBXN1, IL18R1, NUP35, ACACB, ZNF142, DBNDD2, ZKSCAN1, SH3RF1, IFNGR1, FAM9A, SDF2, ZNF770, TEDC1, DPEP1, AGMO, BCL9L, AGGF1, GSS, MED6, PRXL2A, CALCOCO1, ZSCAN20, CCDC112,
RHBDD1, OSCP1, CFI, SNED1, MKNK1, RTTN, TRAV26-1, PF4, SSR3, KCNQ3, TGFB3, KCNC3, KRTAP1-5, TRMT11, WT1, AMFR, APOL3, TRIM50, GRSF1, DMBT1, FMNL1, ARRDC2, PDGFB, SMYD4, IRX5,
HCCS, LONP1, GFAP, PUF60, RMI1, SCNN1G, RELL1, ZNF506, LDAH, MAP3K6, ZNF618, ACTG1, TSC22D1, TMEM14A, CEACAM7, VHLL, ADGRL2, CDC42BPG, HDLBP, BRAT1, CELF3, EXOC5, ZNF354C, PGLS, THRSP,
CCDC74B, C22orf39, FGF2, HYAL1, PDE8B, RAMP1, ZPLD1, UBE2V1, CPNE7, RFXANK, UST, MRPL13, RNF146, EXOC3L1, FRG2B, TNFSF14, PRRC2A, S100PBP, ELMO2, RAP2C, SLC25A46, SPRR1B, GEMIN8, MFSD2B, LRIG3,
KNSTRN, DHX9, PDE6D, FCGRT, SIRPB1, OR5AR1, ALDH1A2, WDR3, RFX1, SYNJ2BP-COX16, FBXO43, METTL18, IRX2, DNAJC7, CRB2, RIPPLY2, PACSIN2, ISM1, GGT5, ATP6V1C2, CEP152, DKK1, PRXL2C, MRPL52, TP53I11,
JMJD7, STK17B, MRPL34, WDR31, SRD5A1, CRYBG1, TTC33, CCNL2, H1-3, VEZT, ASL, DDIT4L, SEC24B, MACIR, SLCO4C1, CA1, RFXAP, STX5, CSF2RB, KRT23, BRWD3, RPL28, NHLH2, SHISA5, ZMYM4,
SPAG17, ZNF778, TRIM51, TRAPPC3, KLHL7, PDE9A, SPAG5, FAM120A, CDC27, CC2D1A, WTIP, IQCF1, ABCA6, CDC20B, ZBBX, AIDA, LIMCH1, EGFLAM, FAIM, PLAC9, SFXN3, VPS8, PC, SMCO1, WTAP,
CLN8, SHISA7, STC2, CORO1B, TGIF2, TTLL7, ARNT, CNIH4, CLCA2, METTL9, TGFBR3, OAS2, SAMD9L, ZNF706, ARHGEF15, ACVR1B, ABRACL, SLC16A1, PAPLN, H2BC5, EPS15, ZMYM6, BCL2L13, MBD3, SLC6A16,
NR4A3, HES2, H2BC14, SRSF6, USHBP1, RAB5C, MAFF, ADAMTS15, SLC44A2, ZNF846, TPGS2, GEN1, ERAP2, POM121L12, RUMY1, SEC14L5, TTC9C, ARPC3, TWIST2, BAX, SLC25A51, NOA1, TGFBR3L, RAB18, TNNI3,
ZBTB14, NBN, ANKRD10, PHAF1, OLIG1, FOXS1, ISLR2, ASCL5, PARP2, EPHB3, ZNF2, AKR1B1, ADAM9, SKAP1, PITX3, PMEL, ABHD12B, HTR3D, MATN1, CCL25, ADCY4, FAM193B, LOC114841037, DOCK6, BET1,
NOL7, PSMB4, GDA, NATD1, ODAD1, NUMA1, UBXN6, PDK2, BBS9, ZNF497, TMEM258, PRKN, DOCK2, TPM4, CRLF2, MICU2, HDAC9, SLC49A4, CDCP1, IL17RB, CLASRP, BRPF1, FUT3, BAG3, SMARCD2,
IFI44, PRSS22, CDKN3, NPB, OR8H3, CDCA3, LETM1, TYW3, CCP110, ASIC5, TRAJ40, CRYM, TVP23A, DAB2, RPS27L, DZIP3, PRR15L, FAM187A, NDUFB10, CHRNA4, CCNL1, HES1, C1D, ODAD3, DNHD1,
DXO, B3GALT5, UTRN, LY6D, MSANTD2, TRIO, GLDC, DEFB113, CEP192, EYA4, DEFB134, DIPK1A, CHI3L1, RPS6KC1, LDB2, COX16, PTGES2, EID1, ANKRD13A, MED4, EPOR, IGLV3-1, SLC46A1, G0S2, SMR3B,
CLCN3, PHGR1, ACBD4, ANKRD52, SEMA4B, TERB2, IGLJ7, INTS4, SPTA1, NECTIN3, CRACD, KAT6B, TOMM20, KCNE5, NFYB, H2AC25, KPNA2, C7orf25, ABHD14B, ASB14, ARL6IP6, LTBP1, SPTSSA, KHNYN, COMMD5,
TMEM141, IREB2, SULT1C4, SRGAP3, POR, SLC30A6, ATG101, RNF213, NSMCE4A, KRTAP19-3, AIMP1, PTCH2, POLR3E, PTPN9, PPP2R3A, ZNF232, WEE1, GNA13, SIAH1, SAA4, REV1, SRCAP, RBM43, TMEM74B, FAT3,
ANKHD1, RWDD2A, PANK3, TRIM62, POMZP3, SLC9A5, BCKDHA, TCF12, MTARC2, RHPN2, APOA5, ZCRB1, AGPAT4, TSPAN14, ERI3, RPAP3, AKAP13, CADM4, MED30, CDKL1, DUSP5, HAO2, TRBJ2-2, NRGN, ECSIT,
PKNOX2, UGP2, ACTR1A, PXDN, ST6GAL2, LILRB5, PPP1R21, INHBC, GRM5, KPNA5, PATE3, NTNG2, APH1B, IGLV6-57, MTRR, EIF4E3, TFDP1, CCDC148, NDOR1, ASPHD2, APPL1, ASH1L, CLDND1, DMXL1, C5orf47,
TMC5, HS6ST1, PEX5, MRPS34, UMPS, PNCK, TSGA10IP, CCSER1, ZNF334, PALS1, RBM45, FNDC11, MAP7D3, HEG1, PLCXD1, SBK3, C11orf86, RILPL1, OSM, DNAJC3, LGALS3, PARD3, DOCK7, LAG3, TIMELESS,
ISYNA1, NR1D1, USP7, SLC26A3, TRAPPC2L, HOXB5, VSX1, ITGA5, LANCL2, C1orf210, ARL6IP1, CSTF2, LAMC1, PPP6R3, TPCN2, ZSCAN18, KPRP, GADD45G, CXorf66, PPP2R5D, LIG1, ADCK1, CLPX, RAB11FIP5, RPAIN,
CDK15, EMP2, SERF2, RALGAPB, PTRH2, PCM1, ZSCAN16, ZBTB49, OAZ3, OR4D11, GAB3, GAA, UBR5, AFG2A, NIF3L1, TMEM52B, POGLUT2, FLT3LG, MYH13, LAMB2, CCDC107, RND2, CAMK2D, KLHL14, CCDC158,
CSNK2A2IP, SVIP, CACNA1S, UPF3B, FBXO15, SP4, PIPOX, UGT1A1, KCTD12, PCDH10, SSX5, A2ML1, MEIOSIN, CYP4F3, CXorf58, GSE1, DENND3, EPB41L3, DDX1, OR5M8, HRG, PLK5, RGS17, SLC25A24, FOXO1,
SELENON, TARS2, TXNDC5, USP27X, KEL, POMGNT2, STK31, PKM, GC, PIF1, CD99L2, LRRD1, SHLD2, APIP, ATG9A, CPLX4, RBIS, MMP8, TINAGL1, INSYN2A, ZNF785, CLEC1A, DGKQ, JRKL, EID3,
OR10G8, DCUN1D2, PCDHGB5, TJP1, AKR1C1, ROBO4, URB2, SLC25A1, PHF14, MAN2B2, CWC22, ZNF565, CRYBB2, ATP5F1C, C3orf85, EML5, GPR20, SMIM13, PTGIS, HAP1, CYBC1, NME2, NMNAT1, CA9, RHOV,
SMG5, ZNF566, YWHAG, ZNF674, RWDD3, DGKG, ANKRD13D, LTBP4, GPX7, COX10, EFCAB14, ATP5F1E, STARD9, GMFG, ATF7, BBS7, ARID4B, ZSCAN32, TNS4, NDST2, MAP1S, SEC61B, ROMO1, PRPF40A, SCAMP2,
VIM, MIXL1, ANKZF1, EPHA6, YKT6, RFTN1, TMCC3, IRF7, KIF2B, CSNK1G2, AGFG2, SOX3, KCNIP3, TSLIG3C, ANKRD29, ERN1, HSPB7, TBX5, FBXO5, BAP1, NOSTRIN, OLFM1, CRACR2A, OR4C12, TAL1,
POLR1F, GPR83, PLEK, TKFC, NME7, ARPIN, HRH2, TRAM2, BCAN, DBN1, CHIC2, SLC43A3, PRL, PEX3, OR4F15, TBC1D12, CLPS, UBR7, ACKR1, WNT6, ADCK2, NBPF1, ACSL4, TCEAL4, SACK1B,
TNNC1, ZIC5, PCBP4, ACTA2, POLDIP3, TRPC4, RLIG1, SLC35A3, ABHD14A-ACY1, CPB2, ZNF845, CYP1B1, SLC8B1, FABP2, POU2AF3, CNNM2, OCLN, SESN2, PCNP, ATP2C2, HSPB2-C11orf52, FN3K, CFP, TEKT5, CSMD3,
RBFOX1, EEF1D, SLF1, PPP1R14C, LAIR1, CHODL, POLR2M, ADAMTS20, RNF169, UBE2Q1, PPP1R16A, WDR41, ZG16B, CSTL1, FAM187B, TBX18, GTPBP2, TCF4, KRTAP19-4, GATA3, HSP90AA1, ASTN2, EIF3K, ASB18, CARMIL2,
KBTBD6, UTS2, KASH5, SF3B2, PREB, MTCL2, B4GALT7, CNBD2, UNC93B1, NONO, SQLE, KCNV2, FGF9, DNAI1, HOXD11, SCRT1, EEF2, LTA, EMCN, SSH2, GH1, EFCAB12, DOK7, CEP95, RANBP17,
STX17, PRPF3, TAPBP, SDHAF2, CHRNA5, AREG, TRBV9, PLAC8, CHMP2A, STON2, FKBP14, FUT6, ZNF281, LITAFD, RAP1GAP, DNAJC13, ACP7, USF1, HTT, FXYD4, MRPL17, DUSP19, VPS36, CCN4, PLK1,
GPX3, NIPAL4, MFSD12, IL40, PLPP3, LOXL2, SPINK9, SEMA3G, CHKB, SYP, ABHD6, GPR141, FHIP2A, EEF1E1-BLOC1S5, TNFRSF8, ERC1, MOB1B, HLA-DQA1, PRKDC, KRTAP27-1, ERCC6L, ANTXR1, IQCE, PGP, PLPP6,
CAND2, ANP32B, C21orf58, ADSS2, TMEM200C, MVK, STX7, PPDPFL, UPK1B, NEB, SERTAD1, FER1L6, NR3C2, CCDC28A-AS1, TAF6L, ZNF438, C6orf163, METTL6, ZNF875, MAFK, SPATA22, NPIPB11, RNASEH2C, CMTM4, ATG4C,
LAMTOR2, CFAP20, FANCD2, NDRG3, BCOR, TBC1D8B, SRRD, CHN2, SWSAP1, UBA3, ZNF404, NAA16, MDH1B, HAUS6, USP49, ERICH3, ETNK1, PLXNA4, PXK, HSD17B8, TMEM203, FAM181A, ANO8, CCDC122, ZFAND4,
ZNF615, MACROD1, EIF4A2, CIMAP2, ARHGAP1, RPL36, TMEM171, TMEM253, GLDN, ZNF254, MICAL2, BCLAF1, SGTB, GSTA1, TIGD7, RTL10, TRMT6, C20orf204, BBS2, FASTKD1, C3orf62, ERCC6, TRAJ1, ALOX15, HARS2,
VAPA, S100A13, VN1R4, ZNF496, SIRT5, SLC51A, PARG, OR2C1, RPL27A, SPATA3, COPRS, VDAC2, EXOSC1, IFI30, ADGRG6, KRI1, ADAM20, LGMN, SCPEP1, GP6, ATG2A, LRP8, TRAF2, DUS1L, TRBV7-1,
DDX53, TPP2, VAV1, SLC11A2, MPIG6B, TMEM52, TRBC2, CASP6, PON3, EZR, HMGB2, HNMT, GNB2, PDCL, SASH1, RNF125, BST2, PLCE1, ATP5MC3, IGHV1-18, SLC48A1, ADGRG5, ARRB1, EIF4H, OR13G1,
SOCS4, SRI, MAPT, IFT38, HGS, OVOL1, TMEM250, ERF, SEM1, SNAP29, SPRED2, ZNF738, ZACN, CDT1, PTPRG, CDC42BPA, TMPRSS6, RNASE3, ZNF282, RAC1, VSIG4, LRRC8B, HIRIP3, TRAJ11, FBXL7,
SCO1, ACP1, BSCL2, CDK20, FURIN, THEMIS, CCND3, ATP5MC1, XYLT2, MT1M, BTD, MTARC1, UCK1, DENND11, OR5B12, CPB1, SIRT4, KRTAP2-3, C22orf31, AGXT, SLAMF9, CSHL1, CCDC192, TMEM181, SYNPR,
AMER1, TCP11L2, PATE1, KDM6B, CRYGB, C19orf81, SNTN, GHITM, RGS11, RYK, FAM186B, ACSL5, CAPN15, HINT2, CDA, TMEM51, DCHS2, DDX46, ALG10, SGMS2, HECTD4, RBMS1, LYPD5, TMEM97, CIBAR1,
PROC, LEO1, SNRPA1, STMP1, PRDM6, AIFM3, ATP6V1F, CARS2, PLEKHG2, DZIP1, SCARA5, NPEPL1, TUBG2, ZNF326, RUVBL1, PBDC1, COXFA4L3, RNF31, ZC3H18, KMT5A, TTLL4, MTHFD1, FILIP1L, PSG6, HTN1,
HPN, NMRK1, ECHDC2, NAXE, SLMAP, VHL, ANKRD1, SLC49A3, NINL, NUP42, TMUB1, TMEM170A, GFI1, OR1L8, CTDSP1, TMEM63C, REXO1, DHRS9, RC3H1, LBR, MTCL3, RFX8, TRAPPC5, LIN28B, NTPCR,
EI24, ACSM4, MRPL42, SNRPC, TNIP2, ISCA2, RFLNB, MEF2A, P4HA2, CCL28, THSD8, SIK3, H2BC17, IGHV3-7, SNAPIN, IGHV3-49, SEC31B, GCM1, TRBV6-5, ABCC1, PRPF31, OR1K1, SLC38A5, SEMA6C, IGFBP3,
SETMAR, CFDP1, SLC52A3, SCGB1A1, CD300LG, RABL2A, BAD, DRG2, RAD51, SNIP1, WDSUB1, ZNF367, C8A, APOOL, DUSP8, COL4A3, DCPH1, GIGYF2, RAB5A, ZNF704, ZC2HC1A, RHOC, RADX, NSD3, SELPLG,
KDM6A, OMA1, MARVELD1, TTC8, HSPA2, PCBD2, OR6C74, USP12, CBY2, EXD2, TRAJ34, TMBIM1, GSPT1, FOXP2, FICD, MAPK14, TMEM177, PPP2R2C, CTLA4, OR14A2, SLC47A1, TM4SF19, DNAH14, TCF3, OR52I1,
GSG1, IFI27L1, LSM6, HPGDS, ZNF486, COL13A1, DENND4C, HTATSF1, TCF20, KRTAP19-6, EMX2, KCTD18, IRAK2, MERTK, ODAPH, PIDD1, RPL36A-HNRNPH2, ZNF771, SNX12, TRAV20, AFF4, CFAP70, ZNF33A, ZNF568, C1orf185,
APBB1, AFF3, DYNC1LI1, MEIKIN, CYB5R3, NUDT22, ZNF616, MCTS1, RRAGB, FAM217B, JADE3, G3BP2, POLD1, YY2, C1QTNF9B, HAL, TAF9B, ECH1, PSD4, PROX2, SLC16A9, KCNQ5, PASD1, LILRA2, B3GALT4,
SMIM2, HHLA2, FN1, RBMS2, IGKC, RSL24D1, WDR73, UFSP2, ZNF821, ZNG1C, RUBCNL, ZNF599, PLAU, CRKL, COMMD2, TRMT13, SLC6A14, SLC22A17, DPH7, RPL32, IGKV1D-43, BOD1L2, AHCYL2, FAM8A1, BTN3A3,
TRIP12, ALDH2, POC1B, NDUFA6, PSTK, IQCF2, ZDHHC20, ZNF430, MSLNL, DDX39B, KDM4B, STIM1, ARFGAP1, SHC2, C9orf85, LY6G5B, DBNL, HLA-DQB2, TRBV10-3, SMURF1, SPG21, UGT2B4, ANKS4B, TCTN3, PCMTD1,
OR52E5, KCNH3, MST1, TMEM175, XRN2, RBM14, VNN2, ZDHHC14, BLOC1S1, GATAD2A, MIIP, FOXK1, SYK, SPATC1L, IGFBP1, BCL7B, PSMC6, GPHA2, ORC2, GIN1, SLC30A5, DGCR6L, KIAA0513, COG4, AKT1,
SRD5A3, FCGR1BP, RPUSD3, MYL10, CACUL1, MITD1, GRTP1, SNCG, RAE1, IGFL3, HSF1, DEPDC1, RWDD2B, RCOR2, ZBTB3, HNRNPA2B1, CCNA1, GLRX3, PLEKHG6, FZD4, GTSF1L, HNRNPR, RFNG, CYFIP1, ZMAT2,
RPL9, FH, GDF5, KNL1, MALT1, ZNF444, MSANTD4, NXPE4, IGKV1-5, OTOG, ERCC8, USP18, PROX1, PRRX1, LRIF1, ZNF680, MDM4, SPIN4, RER1, TPO, CPSF2, IFNB1, HCFC1, DNAJC10, CDX1,
CHN1, RSPH6A, BBS1, KCTD13, TBCK, TECPR1, NAA25, GPS1, CACNA2D1, ABCA3, GLB1L2, LAMTOR1, ORM1, TMEM265, IFNA8, ATP1B3, OR2L13, MAN2C1, SNPH, GRIK4, PEX12, MTERF4, COPS7B, GGT6, ZNF35,
CYP2C8, DFFA, MOV10L1, SELENOM, GTF3C3, KCTD1, TMEM184A, PALS2, HEBP2, KCNJ5-AS1, H2BW1, NCAPD2, TRIM25, FUT2, EPHX4, THOC3, HRH4, TRIM42, NANOS2, PLP2, ARID3B, LAMB4, GSDMB, DEF6, RAB25,
GINS3, KCNA6, TRAF1, SPOCK1, FBXL16, GTF2H3, NUP37, FAM216B, HEMK2, MAMSTR, PCDHB4, CYP27C1, RANBP1, ERCC1, TRAPPC8, TMED5, MFF, GP2, DRC3, ZNF250, NVL, DENND1A, NEK5, RNF157, CASKIN2,
ABI3BP, ELOB, TEN1, FAM219A, MTIF2, DOCK9, RHEB, ITSN2, DIPK1B, DSN1, SLC18B1, RNF11, ERLEC1, RNF182, FRRS1L, LRATD2, PLXNB2, HDHD5, UPF1, DENND1C, CBX6, ABCG2, C15orf40, EDDM3A, TCF25,
GTF2H4, PRCD, LCAT, EVL, NHERF2, HMX2, LYPLAL1, C5orf52, AMIGO1, STK17A, HEPHL1, TRAJ10, PRPF40B, SPACA5, TTC28, SNRPD3, GNAI1, WRNIP1, SOX12, JAK1, JSRP1, LUC7L, PPTC7, ULBP3, UBE2B,
CFAP298, KLHL12, EPDR1, EYA2, CCL16, IQCJ, SCAF4, MSANTD3, NIPAL3, JAK2, SLC38A11, PIH1D1, KCNK15, AGK, GPR34, CFAP97, VEGFA, ZNF274, BLOC1S6, SLC25A15, TPST1, SOCS3, ARPIN-AP3S2, HAPLN1, TAF4B,
CAPRIN1, FSCB, GLI1, IGSF3, POLE2, C1QTNF6, NREP, SCX, ATP5MC2, SGCA, OR8B12, OR2J1, PERCC1, MAP3K19, BABAM1, NUP88, GDF7, CUL3, KLHL41, ANXA3, SYT7, UGT1A5, TENT5B, ENPP2, ZNF653,
TRGV4, DHRS13, SHCBP1, ZNF75A, SLCO3A1, CLCF1, KLHL30, USP8, GATB, SSMEM1, TMPPE, FUT4, CENPV, DCK, TULP1, IMPACT, ROR2, WDR70, DNM3, PRKCA, ADAMTS9, JKAMP, THUMPD2, NDUFB2, MUC2,
ETV5, NUDT7, IL2RG, PHF23, TBC1D10C, FOXC2, C5orf67, CFAP298-TCP10L, IQSEC3, PLEK2, ETV1, UBE2L5, HACE1, MORN2, SLC16A4, PAXX, DYNLT1, PDHX, GRID2, SPTBN4, OCSTAMP, PINK1, KIAA0040, CCDC126, DUSP21,
RAP1GAP2, FOLR3, SRRM2, PPP1R12C, CDK14, OR4K15, SERPINB8, SPACA6, SGIP1, C22orf46P, SULT1E1, FUCA1, PLXNB3, FCGR3B, ANKRD12, KLRK1, MBNL2, FEN1, DNTTIP1, EPB41L5, TSPYL5, AQP4, RAB40C, SMIM32, PIGN,
MED20, HES6, ACSL3, TGS1, KRT16, C14orf180, AVL9, CTRB2, BDH1, NAA50, PARD6A, FAM117A, POLK, SEH1L, RPLP2, ITGB1, TCF23, USP32, WASF3, ELL3, IKZF5, FAR2, NOCT, TAFA1, SS18L2,
SH3PXD2B, ZNRF3, VPS25, ITGB1BP1, KAT5, REEP3, TASP1, KIFAP3, ANKHD1-EIF4EBP3, CDC42, ZMYND10, ARL14, NEURL3, BCO1, PHYH, HLA-B, DVL3, SUSD4, PRKX, CNTN2, QTRT1, IGKV1-37, ZNF677, SUN1, BORCS5,
GMIP, TPD52, FUCA2, TTBK2, ATXN7L3, SRF, CCDC92, TAF3, ZNF578, ADAM8, PRKAR1B, CARD10, CCDC47, SLC35E2A, FBXO42, OSTM1, MIDN, C12orf60, PRSS57, SPX, OR10K1, HSD17B1, RITA1, KPNA7, TMEM47,
APOBEC3H, PIM1, HAGHL, ZFPM2, TNFSF13, RAB30, UBE2L6, ADK, KCNMB2, SLC35E3, PLPPR1, SMAD2, ATOH8, C3orf36, UMODL1, CHST14, ZCCHC13, BLOC1S5, VASH1, IL10, TBCEL, TRAV3, ZNF624, SYNGR3, EXOC6B,
CLEC3B, B4GALT3, RNASEL, RNMT, SIGLEC11, TACO1, OR2W1, SPATA31F3, ULK1, NANP, STOM, MYO7A, CSNK2A1, RPL18A, FGFR3, B3GNT8, RAB1A, CDK10, RASSF1, SPPL2B, RNF19A, PPM1F, SPACA7, CACNG2, MVD,
ABHD17B, TOR1B, PLPP1, PRTFDC1, PRKG1, MIEF1, ADA, MYC, FHL3, PCCB, SEPHS1, VCPKMT, ZSWIM1, LYPD3, AIG1, MIDEAS, LRRC53, PLSCR1, CHIT1, DMKN, AGO3, FIS1, DCAF17, GOLGA8M, XTBD1,
C2CD2, NBR1, MTHFSD, CXCL17, GPR107, ATP8B1, UBE2D3, LVRN, CARD16, PDE4C, FOXB1, HIF1A, GADD45A, PDE1C, DNAI4, OGG1, MIPOL1, SEPTIN8, ASF1A, PSMB10, EMP1, CLDN1, SNRNP35, MRPL27, NEMP1,
ZNF808, CD44, PDLIM7, SGK2, SAE1, GAPDHS, NKX6-1, DEFB108B, USP2, ZNF473, COMT, FCRL6, WDR17, P2RY14, PRMT2, MYCBP2, IGF1, POLD3, SLC35A4, APBB1IP, BLCAP, RBM19, YY1, ITPKC, ASAH1,
PTPMT1, MCM9, PMCH, TNKS, METRN, PRMT7, CPNE8, CYB561, PHOSPHO1, ZBTB45, KIAA0930, MS4A7, ZNF532, ZNF445, NECAB2, DGKE, ASB13, LIAS, TTC6, UQCC1, MED17, ALDH1L1, SELENOP, ARHGAP8, GRXCR2,
ZNF768, FSCN2, ANKRD63, MTUS1, SLC18A1, NEGR1, PIK3C2A, KIF22, MTMR2, PICK1, SMUG1, MRPS18C, RAB37, TRAV19, GPT2, NUMBL, KRTAP26-1, KRT81, SLC22A11, CWC25, LYSMD1, TSLIG3B, BEST1, CLASP1, MEGF11,
BEX2, HNRNPUL2-BSCL2, C14orf93, RBBP4, TRBV13, QRSL1, UBE2R2, AK3, TBC1D32, ICA1, ZFP69B, STPG4, KCNK2, CENPW, GPR75, CDC25A, ITPKA, MSH5, TMIGD3, CAPN9, KIAA1958, MDP1, MBD6, SLC30A1, CACTIN,
ME1, CFAP92, TUBGCP6, ACLY, IBSP, SLC5A7, GOLM2, CCDC116, PPT2, CHMP1B, RAB33B, PITRM1, CEP131, DYNLT2B, NKX3-2, ERAS, B3GAT3, HESX1, BIN3, PPP2R5E, SLC25A12, TBC1D9B, SENP5, MDS2, GCHFR,
LRTM1, DYNC2H1, SPARC, EXOC7, RAB31, MZT2A, PCBP2, TM9SF2, DACH2, EEF1AKMT4, MYH4, SGCZ, KCNK1, UNKL, GCSH, OVGP1, THNSL1, ZBTB47, WBP1L, HOXA11, NMNAT2, RELB, GYS1, RAB6A, C9orf72,
CLCC1, STRN, MXI1, GRAMD2B, FSHR, TC2N, CAPN8, SLC17A3, FAM220A, NARF, PARP15, HIBADH, HAUS2, DST, NFAT5, ADH6, C1RL, ABCA5, PTPRM, PIGU, PNISR, MARCHF8, IFT56, GMCL1, TRMT10A,
COPG2, RPS11, HHEX, VPS13C, KLF4, SERTAD2, PRPF4, ERBB3, PSMD10, CLSTN3, MLEC, TRA2B, NMI, MACO1, TMEM109, NDUFB4, PARM1, ANGPTL6, LRRC47, KRTAP29-1, XRN1, F13B, H6PD, ZNF207, PRDX1

Transcription factor: CEBPB (CCAAT enhancer binding protein beta)
